# NONHSAG043577

Organism: Homo sapiens
Source: miEAA, NPInter precursor

microRNAs (3):
- hsa-mir-6838
- hsa-mir-181d
- hsa-mir-181c
